Set: SAR-566658
Species: Homo sapiens
Database: Harmonizome dataset DGIdb Drug Targets 2026
Link: https://dgidb.org/results?searchType=drug&searchTerms=SAR-566658
Set type: drug
Association: protein-drug associations by data aggregation and curation
Measurement: association by data aggregation

Genes (16):
- MUC1 (mucin 1, cell surface associated)
- TUBA1C (tubulin alpha 1c)
- TUBB2B (tubulin beta 2B class IIb)
- TUBA3E (tubulin alpha 3e)
- TUBA3C (tubulin alpha 3c)
- TUBB4A (tubulin beta 4A class IVa)
- TUBA4A (tubulin alpha 4a)
- TUBB3 (tubulin beta 3 class III)
- TUBB6 (tubulin beta 6 class V)
- TUBB8 (tubulin beta 8 class VIII)
- TUBA1B (tubulin alpha 1b)
- TUBA1A (tubulin alpha 1a)
- TUBB4B (tubulin beta 4B class IVb)
- TUBB2A (tubulin beta 2A class IIa)
- TUBB1 (tubulin beta 1 class VI)
- TUBB (tubulin beta class I)
